Organism: Macaca mulatta
Source: Gene Ontology annotations
Aspect: biological process
Evidence codes: IEA electronic annotation

Genes annotated directly (3):
- BCL6 (BCL6 transcription repressor): involved in, IEA
- CLEC7A (C-type lectin domain containing 7A): involved in, IEA
- IL6 (interleukin 6): involved in, IEA

Further genes annotated to more specific terms (194):
SHLD1, CD47, CD81, F7DKI0, MAMU-E, CYRIB, IL12A, CD209, GLI3, SPI1, CARD11, PMS2, IL4I1, THY1, CD320, B7, VSIR, ICOS, FOXO3, KMT5C, PIK3R6, SOCS1, CBFB, NCK1, TYK2,
INPP5D, IL1A, IL23A, CD274, DUSP10, PRKCQ, CCR7, CD74, FCHO1, BRD2, PRKDC, RHOH, TNFSF4, RARA, ATP11C, YWHAG, TNFSF9, AIF1, PTPN6, IL12B, CD3E, SYK, MALT1, A0A5F8ASX1, ZP4,
CD5, HMCES, SHH, NOD2, TNFRSF14, TNFSF12, CD1D, HSPD1, MAMU-DOA, TLR9, CD28, CCR2, JAK2, TYROBP, PRKAA1, TNFSF13B, ICOSLG, VCAM1, BCL2, MAD2L2, IL2RA, ZBTB16, RAG1, LOC716034, TFRC,
HHLA2, CD6, MAMU-DPA, LOC114678803, CCL5, IGF2, NCKAP1L, EPHB2, YES1, A0A5F8AMA2, PTPRC, TNFSF11, FGF10, Q9BDM6, IL21, VAV3, VNN1, TNIP2, TNFSF13, OPA1, RIF1, IRS2, AMBRA1, CD46, IL18,
IL6ST, VAV1, HAVCR2, IL12RB1, TNFRSF13C, SH3KBP1, IL36B, TMIGD2, ABL1, A0A5F8AH81, TAPBPL, MSH2, SOX13, PAXIP1, FCRL3, CD80, NLRP3, LCK, CD40LG, GATA3, TP53BP1, AGER, LEP, KAT5, TGFBR2,
IGF1, PTPN11, ZNF335, SIRPA, PTPN22, TRAF6, NXPE3, MLH1, NFATC2, LOC715912, IL1B, FGR, RUNX3, CD276, MDK, FBXO38, MMP14, FADD, LOC114670534, IL15, COMMD3, SART1, ZBTB1, PYCARD, GAS6,
RASAL3, RHOA, ZP3, Mamu-DPA1, LOC114675520, AP3B1, CD38, DDRGK1, FYN, ANXA1, B2M, CCDC88B, DPP4, IHH, SOCS5, ZAP70, XBP1, SRC, NKAP, GPR183, LOC693438, FOXP3, PRKCZ, MAMU-DRB1, SASH3,
IGFBP2, IL2, MAMU-DRA, NCK2, IL4, KLHL25, PCID2, SOX4, TGFB1, TNFSF14, PCK1, MAMU-DMA, DOCK8, RASGRP1, ZMIZ1, EP300, CD160, AXL, ZBTB7B

GO term: positive regulation of lymphocyte activation
Any process that activates or increases the frequency, rate or extent of lymphocyte activation.
Identifier: GO:0051251
Synonyms: up regulation of lymphocyte activation; up-regulation of lymphocyte activation; upregulation of lymphocyte activation
Parent terms: is a positive regulation of leukocyte activation; is a regulation of lymphocyte activation
Regulates: positively regulates lymphocyte activation
Child terms with annotated genes: lymphocyte costimulation (24); positive regulation of natural killer cell activation (10); positive regulation of lymphocyte differentiation (66); positive regulation of lymphocyte proliferation (75); positive regulation of T cell activation (154); positive regulation of B cell activation (46)
